PMC3702285-cddis2013211x6.pdf-325-ABL2 ABL2
Homo sapiens, Enrichr library Rummagene kinases

Study: PMC3702285
Set type: gene sets mined from supplementary tables of open-access papers
Resource: https://rummagene.com/

Genes (48):
SH3GLB1, TTC39B, DLC1, ADD1, APOBEC3B, ANXA2P2, FKBP2, UBE3B, APOBEC3H, CLTA, SLC75A1, NTN3, CLK3, ALG8, AHCYL1, CNOT7, HOMER3, APOBEC3F, WDFY3, LSM3, APOBEC3G, LCE1C, IDS, CD3E, DCBLD2,
ACTB, SLC46A1, UBC, PLEKHM1, RBM38, MAEA, AGAP1, SNX19, LCE1E, RAB5B, DDIT3, TCEA2, DHX35, TFEB, APOBEC3D, PPP2R2A, ANXA2, LCE1B, CHPF, PRDX4, RPS12, ABCA5, GIPR
